# pronuclear breakdown asynchronous early emb

Organism: Caenorhabditis elegans
Source: WormBase phenotype annotations

Instead of breaking down synchronously, the two pronuclei break down asynchronously in the inviable one-cell embryo.

Genes whose perturbation gives this phenotype (7):
- cyk-4 (Rac GTPase-activating protein 1): (RNAi) WBPaper00005599
- dli-1 (Dynein light intermediate chain): (RNAi) WBPaper00004901
- mbk-2 (Dual specificity tyrosine-phosphorylation-regulated kinase mbk-2): (RNAi) WBPaper00005599
- ptr-2 (SSD domain-containing protein): (RNAi) WBPaper00005599
- rsa-1 (Serine/threonine-protein phosphatase 2A regulatory subunit rsa-1): (RNAi) WBPaper00005599
- tbb-2 (Tubulin beta-2 chain): (RNAi) WBPaper00038375
- zyg-9 (Zygote defective protein 9): (RNAi) WBPaper00038375

Identifier: WBPhenotype:0001158
Parent terms: is a pronuclear breakdown defective early emb
